Disease: advanced sleep phase syndrome 1
Species: Xenopus tropicalis
Database: Alliance of Genome Resources disease annotations
Description: An advanced sleep phase syndrome that has material basis in heterozygous mutation in the PER2 gene on chromosome 2q37.
Identifier: DOID:0110011
Synonyms: familial advanced sleep phase syndrome 1; FASPS1; PER2-RELATED CONDITION
Parent terms: is a advanced sleep phase syndrome
Evidence codes: IEA electronic annotation

Associated genes (1):
- per2 (period circadian regulator 2): implicated via orthology, IEA based on PER2 (Hsa), Per2 (Mmu)
